Organism: Homo sapiens
Source: miEAA, miRBase Seed family mature

microRNAs (1):
- hsa-miR-375-5p

microRNA set: CGACGAG
